Gene list: GOMF_TRANSLATION_REGULATOR_ACTIVITY
Species: Mus musculus
Database: MSigDB 2026.2.Mm, GO molecular function
Description: translation regulator activity
Exact source: GO:0045182

Members (61):
Abcf1, Aco1, Aire, Bc1, Boll, Cirbp, Cnbp, Cpeb1, Cpeb2, Cpeb3, Cpeb4, Ctif, Cyfip1, Dapl1, Dazl, Dhfr, Dhx29, Eif2ak3, Eif4ebp1, Eif4ebp2, Eif4ebp3, Fmr1, Fxr1, Fxr2, Gigyf2,
Hhex, Ifrd2, Igf2bp1, Igf2bp2, Ireb2, Larp1, Mif4gd, Nanos1, Neurl1a, Paip1, Paip2, Paip2b, Patl1, Patl2, Pcbp1, Prkch, Prrc2a, Prrc2b, Prrc2c, Pura, Purb, Rack1, Rara, Rpl10, Rps27l,
Samd4, Samd4b, Serbp1, Shmt1, Trim71, Tyms, Ybx2, Zfp36, Zfp36l1, Zfp36l2, Zfp36l3
